RAD23A (Homo sapiens): relations recorded in MSigDB transcription factor motif sets

RAD23A has its expression controlled by ATF3; E2F1; EGR1; EGR2; EGR3; ELK1; FOXA1; FOXO4; PAX4; RREB1.